Gene set: nervous tissue neoplasm
Species: Homo sapiens
Database: Harmonizome dataset GWASdb SNP-Phenotype Associations
Description: A neoplasm derived from nervous tissue (not necessarity a neoplasm located in the nervous system). (Human Phenotype Ontology, HP_0030060)
Link: http://jjwanglab.org/gwasdb/gwasdb2/gwasdb2/go_trait/HP:0030060
Set type: phenotype
Association: gene-phenotype associations by manual GWAS curation
Measurement: genetic association by data aggregation from genome-wide association and other genetic association studies

Genes (159):
BARD1, TERT, CASC15, LMO1, CDKN2B-AS1, CDKN2B, SLC25A24, RTEL1, HACE1, PHLDB1, LRP1B, HSD17B12, KIF26B, DGKI, SHANK2, MGMT, LIN28B, SMYD3, SLC24A3, SLC35A3, EGFR, DBT, RSRC1, TRAF5, CPZ,
XPO4, DDX4, ACOT11, SSBP2, IKZF1, PLA2G4A, MIR205HG, CALCOCO2, KAZN, IL31RA, DNAH7, LRRC69, TIAM1, ABCA12, USP10, APBA2, KAT2B, LINC00189, DCC, ABCC1, SVBP, FARP1, CACNA1C, RLF, MORC3,
OGFRL1, FRMD8, PCSK6, IQSEC3, ITPR2, STIM2, PLD5, SLC39A10, MAN1B1, SHROOM3, LOC146513, ZMYND15, TTYH1, SLC71A1, LOC100507195, DRD1, TRMT13, SPHKAP, BTNL2, JARID2, STK4, ALKBH6, PEX14, SASS6, DOCK1,
RPRD2, CLIP3, NXPH1, SRGAP1, NR5A2, SKIC2, PNLIP, SCARB1, SLC22A4, GLCCI1, PTPRO, PAQR5, GPA33, ADARB2, AIFM2, SP100, ATF6, NRSN1, NKAIN3, UGT1A10, GTSF1, RNF168, IRF4, FAM13A, DPH6,
TOX, MRPL23, FOXP1, SH3YL1, ARHGEF10, OR2M7, ABCC13, SLC67A1-AS, MAMDC2, LOC285768, LEPR, DDAH1, SDK1, KCTD10, MED13L, PPA2, PARD3B, KCNK10, MMAB, ANKAR, SLC38A9, UBE3B, ARHGAP26, DLG2, PRKN,
GNAI1, NUDT3, PITPNM3, DOCK5, CDH23, TTLL6, TMEM222, CEP128, SFTA3, DAB1, PKHD1, PMS1, VWA3B, DLGAP1, GABRB1, AADACL3, SRBD1, PLSCR3, ARID1A, INSC, MSRA, EXT1, SPP2, LOXHD1, MARCHF1,
MTHFR, SLIT3, MVK, MROH2A, RAI1, MTUS1, ADGRB3, SASH1, ONECUT2
